Organism: Homo sapiens
Source: Gene Ontology annotations
Aspect: molecular function
Evidence codes: EXP inferred from experiment; IEA electronic annotation

Genes annotated directly (1):
- ALDH3A2: enables, EXP PMID:18035827; IEA

GO term: farnesal dehydrogenase (NAD+) activity
Catalysis of the reaction: (2E,6E)-farnesal + NAD+ + H2O = (2E,6E)-farnesoate + NADH + 2 H+.
Identifier: GO:0120553
Parent terms: is a aldehyde dehydrogenase (NAD+) activity
